Gene set: 14996724-Table1Up
Species: Homo sapiens
Database: Harmonizome dataset GeneSigDB Published Gene Signatures
Study: PMID:14996724
Link: http://genesigdb.org/genesigdb/signaturedetail.jsp?signatureId=14996724-Table1Up
Set type: PubMedID
Association: gene-PubMedID associations by PubMedID of publication reporting gene signature
Measurement: association by data aggregation

Genes (22):
C3 CCL2 CXCL1 CXCL2 CXCL6 CXCL8 DUSP6 ESM1 IL11 IL1A IL1B IL6 MMP1 NAMPT PTGS2 SCG5 SERPINB2 SOD2 TFPI2 TIMP3 TMEM184B VCAM1
